# Ear

Organism: Caenorhabditis elegans
Source: WormBase anatomy annotations

embryonic cell

Genes expressed here (14):
- tbx-8 (T-box transcription factor tbx-8): WBPaper00024194
- rsks-1 (Ribosomal protein S6 kinase beta): WBPaper00005281
- med-1 (GATA-type domain-containing protein): WBPaper00004636
- tbx-9 (T-box transcription factor tbx-9): WBPaper00024194
- F22B7.9 (uncharacterized protein): WBPaper00002318
- nhr-79 (Nuclear hormone receptor family member nhr-79;Nuclear receptor domain-containing protein): WBPaper00005281
- hcp-3 (Histone H3-like centromeric protein hcp-3): uncertain, WBPaper00005281
- unc-32 (V-type proton ATPase 116 kDa subunit a 1): WBPaper00002318
- hlh-2 (Helix-loop-helix protein hlh-2): WBPaper00002826
- elt-2 (Transcription factor elt-2): WBPaper00003129
- smp-1 (Sema domain-containing protein;Semaphorin-1A): WBPaper00005258
- pha-4 (Defective pharyngeal development protein 4): WBPaper00040986; WBPaper00003134
- F53H8.3 (Major facilitator superfamily (MFS) profile domain-containing protein): WBPaper00005281
- B0228.7 (S-methyl-5'-thioadenosine phosphorylase): uncertain, WBPaper00002318

Genes expressed here: WBPaper00040986 (22):
- tbx-11 (Putative T-box protein 11)
- F38C2.7 (C3H1-type domain-containing protein)
- F16B12.6 (DUF7747 domain-containing protein)
- nhr-57 (Nuclear hormone receptor family member nhr-57)
- sdc-2 (Sex determination and dosage compensation protein sdc-2)
- skr-8 (Skp1-related protein)
- hmg-11 (HMG)
- dve-1 (Homeobox protein dve-1)
- hsp-3 (Heat shock 70 kDa protein C)
- die-1 (C2H2-type domain-containing protein)
- end-3 (GATA-type domain-containing protein)
- sdz-28 (BTB domain-containing protein)
- tps-2 (Alpha,alpha-trehalose-phosphate synthase;Trehalose-6-phosphate phosphatase C-terminal domain-containing protein)
- ZK185.1 (C2H2-type domain-containing protein;Coiled-coil domain-containing protein 52)
- mml-1 (BHLH domain-containing protein;Protein WBSCR14 homolog)
- elt-7 (Transcription factor elt-7)
- B0310.2 (C2H2-type domain-containing protein;Putative zinc finger protein B0310.2)
- nhr-69 (Nuclear hormone receptor family member nhr-69)
- mep-1 (MOG interacting and ectopic P-granules protein 1)
- sea-1 (T-box transcription factor 18)
- lin-13 (Zinc finger protein lin-13)
- egl-27 (Egg-laying defective protein 27;GATA-type domain-containing protein)

Identifier: WBbt:0006370
Parent terms: is a E lineage cell; is a embryonic cell
